GO term: centrosome separation
Species: Drosophila melanogaster
Database: Gene Ontology annotations
Description: The process in which duplicated centrosome components move away from each other. The centriole pair within each centrosome becomes part of a separate microtubule organizing center that nucleates a radial array of microtubules called an aster. The two asters move to opposite sides of the nucleus to form the two poles of the mitotic spindle.
Identifier: GO:0051299
Parent terms: is a cell cycle process; part of centrosome cycle
Child terms with annotated genes: mitotic centrosome separation (7)
Aspect: biological process
Evidence codes: IBA biological aspect of ancestor; IEA electronic annotation; IMP mutant phenotype

Genes annotated directly (14):
- aurA (aurora A): involved in, IMP PMID:18798690
- Cnb (Centrobin): involved in, IBA
- DCTN1-p150 (Dynactin 1, p150 subunit): involved in, IMP PMID:16107559
- ens (ensconsin): involved in, IMP PMID:24687279
- grp (grapes): involved in, IMP PMID:16139207
- Khc (Kinesin heavy chain): involved in, IMP PMID:24687279
- Klp61F (Kinesin-like protein at 61F): involved in, IMP PMID:13679514
- Lis-1 (Lissencephaly-1): involved in, IMP PMID:16107559; IEA
- Rcd7 (Reduction in Cnn dots 7): involved in, IMP PMID:18798690
- Sas-4 (Spindle assembly abnormal 4): involved in, IMP PMID:24687279
- Topors (Topoisomerase I-interacting protein): involved in, IMP PMID:21900273
- tsr (twinstar): involved in, IMP PMID:8522587
- Ubc6 (Ubiquitin conjugating enzyme 6): involved in, IMP PMID:18798690
- Wee1 (Wee1 kinase): involved in, IMP PMID:16139207

Further genes annotated to more specific terms (5):
- Invadolysin (invadolysin)
- Cep135 (Centrosomal protein 135kDa)
- Klp67A (Kinesin-like protein at 67A)
- ncd (non-claret disjunctional)
- nudE (nudE)
